Organism: Homo sapiens
Source: Enrichr library CellMarker 2024
Set type: marker genes of a cell type
Resource: http://bio-bigdata.hrbmu.edu.cn/CellMarker/

Genes (9):
- CXCR6 (C-X-C motif chemokine receptor 6)
- GZMB (granzyme B)
- IL7R (interleukin 7 receptor)
- ITGA1 (integrin subunit alpha 1)
- ITGAE (integrin subunit alpha E)
- KLRD1 (killer cell lectin like receptor D1)
- NCAM1 (neural cell adhesion molecule 1)
- NCR1 (natural cytotoxicity triggering receptor 1)
- NCR2 (natural cytotoxicity triggering receptor 2)

Gene set: Innate Lymphoid Cell Intestine Human
